Organism: Homo sapiens
Source: Enrichr library Rare Diseases AutoRIF ARCHS4 Predictions
Set type: genes associated with a disease
Resource: https://amp.pharm.mssm.edu/geneshot/

Genes (200):
ABL1, ACAP3, ACIN1, AGAP3, AGPAT3, AKT1, ALDH4A1, AMBP, ANAPC2, ANKRD52, AP3D1, APOH, ARFGAP1, ARHGAP35, ARHGEF10L, ARHGEF11, ASGR2, ASXL1, ATN1, ATRN, ATXN2L, ATXN7L3, BAG6, BAZ2A, BLTP2,
BTBD2, C4A, CABIN1, CARM1, CCAR2, CDC42BPB, CHD4, CHERP, CHMP4B, CIC, CLASRP, CLCN7, CLPTM1, CLUH, CMTR1, CNOT3, CPSF7, CSNK1G2, DCAF15, DHX38, DIDO1, DNM2, DOT1L, DVL3, EEF2,
EIF4G1, ERF, F2, FAM168B, FBRS, FBRSL1, FBXL19, FTCD, FURIN, GAA, GAK, GANAB, GATAD2A, GCN1, GLUD1, GNB1, GRINA, GSK3A, GTF3C1, HCFC1, HDLBP, HIRA, HNRNPL, HNRNPUL1, HTT,
HUWE1, HYOU1, ILF3, ILRUN, INCENP, INPPL1, INTS1, ITIH3, KDM5C, KHNYN, KHSRP, KMT2B, LARP1, LMNB2, LONP1, LRP5, LSS, MAPK8IP3, MAPKAPK2, MARK2, MAZ, MCM3AP, MEGF8, MGAT4B, MGRN1,
MINK1, MLLT1, MOGS, MST1, MTA1, MTOR, NACC1, NCOR2, NELFB, NEURL4, NFE2L1, NOMO1, NOMO2, NOP9, NUCB1, NUMA1, OGFR, PAH, PBX2, PC, PCNX3, PCYT2, PHRF1, PKD1P1, PLCG1,
PLEKHM2, POLR2A, POM121, POR, PPP1R12C, PPP6R1, PPP6R2, PRKCSH, PROC, PRPF19, PRPF8, PRR12, PRRC2A, PRRC2B, PTBP1, PTPN23, RAB35, RANGAP1, RAPGEF1, REXO1, RNF40, RP11-958N24.1, RPTOR, RRBP1, RUSF1,
SBF1, SCAF1, SCRIB, SDF4, SEC16A, SEPTIN9, SERPIND1, SERPINF2, SETD1A, SF1, SF3A2, SIN3B, SKI, SLC12A4, SLC39A14, SLC39A7, SLC4A2, SMARCD1, SMG5, SMPD4, SNRNP70, SRCAP, SREBF2, SRRM2, STRN4,
SUPT6H, SYMPK, TAF15, TAOK2, TBC1D9B, TCF20, TMEM259, TMEM63B, TNPO2, TRIM28, TRRAP, TTYH3, U2AF2, UBR4, UPF1, USP19, VARS1, VAV2, XAB2, ZC3H7B, ZMIZ2, ZNF592, ZNF777, ZNF865, ZSWIM8

Gene set: CHARGE syndrome
